Set: cellular response to hexose stimulus
Species: Homo sapiens
Database: Harmonizome dataset GO Biological Process Annotations 2025
Description: Any process that results in a change in state or activity of a cell (in terms of movement, secretion, enzyme production, gene expression, etc.) as a result of a hexose stimulus. (Gene Ontology, GO_0071331)
Link: http://amigo.geneontology.org/amigo/term/GO:0071331
Set type: biological process
Association: gene-biological process associations from curated gene annotations
Measurement: association by literature curation

Genes (29):
- ADCY8 (adenylate cyclase 8)
- CYP7A1 (cytochrome P450 family 7 subfamily A member 1)
- ERN1 (endoplasmic reticulum to nucleus signaling 1)
- GAS6 (growth arrest specific 6)
- GPER1 (G protein-coupled estrogen receptor 1)
- IGF1R (insulin like growth factor 1 receptor)
- KCNB1 (potassium voltage-gated channel subfamily B member 1)
- LIN28A (lin-28 RNA binding posttranscriptional regulator A)
- OGT (O-linked N-acetylglucosamine (GlcNAc) transferase)
- PAX2 (paired box 2)
- PCK1 (phosphoenolpyruvate carboxykinase 1)
- PCK2 (phosphoenolpyruvate carboxykinase 2, mitochondrial)
- PRKAA1 (protein kinase AMP-activated catalytic subunit alpha 1)
- PRKAA2 (protein kinase AMP-activated catalytic subunit alpha 2)
- PRKCA (protein kinase C alpha)
- RACK1 (receptor for activated C kinase 1)
- RPTOR (regulatory associated protein of MTOR complex 1)
- SLC26A6 (solute carrier family 26 member 6)
- SLC2A5 (solute carrier family 2 member 5)
- SLC39A14 (solute carrier family 39 member 14)
- SOX4 (SRY-box transcription factor 4)
- TRA2B (transformer 2 beta homolog)
- UCP2 (uncoupling protein 2)
- UNC13B (unc-13 homolog B)
- USF1 (upstream transcription factor 1)
- USF2 (upstream transcription factor 2, c-fos interacting)
- XBP1 (X-box binding protein 1)
- ZBTB20 (zinc finger and BTB domain containing 20)
- ZNF236 (zinc finger protein 236)
